# mannose:sodium symporter activity

Organism: Macaca mulatta
Source: Gene Ontology annotations
Aspect: molecular function
Evidence codes: IBA biological aspect of ancestor; IEA electronic annotation

Enables the transfer of a solute or solutes from one side of a membrane to the other according to the reaction: D-mannose(out) + Na+(out) = D-mannose(in) + Na+(in).

Genes annotated directly (1):
- SLC5A10 (solute carrier family 5 member 10): enables, IBA; IEA

Identifier: GO:0140929
Parent terms: is a carbohydrate:monoatomic cation symporter activity; is a solute:sodium symporter activity; is a mannose transmembrane transporter activity
